# purine deoxyribonucleoside metabolic process

Organism: Macaca mulatta
Source: Gene Ontology annotations
Aspect: biological process
Evidence codes: IEA electronic annotation

The chemical reactions and pathways involving any one of a family of organic molecules consisting of a purine base covalently bonded to a sugar deoxyribose (a deoxyribonucleoside).

Genes annotated directly (1):
- DGUOK (deoxyguanosine kinase): involved in, IEA

Further genes annotated to more specific terms (4):
- GDA (guanine deaminase)
- XDH (xanthine dehydrogenase)
- PNP (purine nucleoside phosphorylase)
- F7H566

Identifier: GO:0046122
Synonyms: purine deoxyribonucleoside metabolism
Parent terms: is a purine nucleoside metabolic process
Child terms with annotated genes: deoxyadenosine metabolic process (1); deoxyinosine metabolic process (3); purine deoxyribonucleoside catabolic process (4)
